Mkp, Blood
Mus musculus, singleCellBase

Papers: Murine HSCs contribute actively to native hematopoiesis but with reduced differentiation capacity upon aging
Tissue: Blood

Markers, PMID 30561324 (3):
- Itga2b (integrin alpha 2b)
- Lin-c-kit
- Slamf1 (signaling lymphocytic activation molecule family member 1)
